Organism: Homo sapiens
Source: KEA3, STRING library
Content: functional partners from STRING

Associated proteins (640):
A1BG-AS1, ABHD12, ABHD12B, ABI1, ACKR2, ACKR3, ACKR4, ACKR5, ACVR1B, ADCY3, ADCY5, ADCY6, ADCY8, ADCY9, ADGRF1, ADORA1, ADORA2A, ADORA2B, ADORA3, ADRA1A, ADRA1B, ADRA1D, ADRA2A, ADRA2B, ADRA2C,
ADRB1, ADRB2, ADRB3, AGTR1, AGTR2, AGTRAP, AIF1, AIF1L, AK3, AK4, AKT1, AKT2, AKT3, AMOTL1, ANKHD1, AP1B1, APLNR, ARAF, ARF5, ARF6, ARHGEF7, ARL3, ARR3, ARRB1, ARRB2,
ARRDC1, ARRDC2, ASIC1, ATF2, AVPR1A, AVPR1B, AVPR2, BAALC, BCL9, BDKRB1, BDKRB2, BRS3, BTK, C3AR1, C5AR1, CABP1, CABP2, CABP4, CABP5, CABP7, CACNG8, CACUL1, CALB1, CALB2, CALM1,
CALM2, CALM3, CALML3, CALML4, CALML5, CALML6, CALN1, CAV1, CBY3, CCKAR, CCKBR, CCL19, CCL21, CCR1, CCR10, CCR2, CCR3, CCR4, CCR5, CCR6, CCR7, CCR8, CCR9, CCRL2, CD40LG,
CDC42, CETN1, CETN2, CETN3, CHP1, CHP2, CHRM3, CHRM5, CHUK, CIB1, CIB2, CIB3, CIB4, CKAP4, CLCC1, CLK2, CLTC, CLXN, CMKLR1, CMKLR2, CNGA1, CNOT2, CNR1, CNR2, COLGALT1,
COLGALT2, CORO1A, CREB1, CRH, CRHR1, CRLF1, CSK, CSNK1A1, CSNK1G2, CX3CR1, CXCL1, CXCL12, CXCL2, CXCL6, CXCL8, CXCR1, CXCR2, CXCR3, CXCR4, CXCR5, CXCR6, CYSTM1, CYTH3, DACT3, DARS1,
DBF4, DEAF1, DELE1, DHH, DMAP1, DNM1, DNM2, DOCK1, DOK3, DRC8, DRD1, DRD2, DRD3, DRD4, DRD5, DVL2, EDNRA, EDNRB, EEA1, EFCAB11, EFCAB13, EFCAB3, EFCAB6, EFCAB7, EFCAB9,
EGF, ENDOG, ENOPH1, ESR1, ESR2, EZR, F12, F2R, FAM241A, FES, FFAR4, FGR, FLII, FLRT2, FOLR1, FOLR2, FOLR3, FPR1, FPR2, FPR3, FSHR, FZD4, GALR1, GALR2, GALR3,
GART, GHSR, GIT1, GIT2, GNA11, GNA12, GNA13, GNA15, GNAI2, GNAI3, GNAQ, GNAT3, GNAZ, GNB1, GNB2, GNB3, GNB4, GNB5, GNG10, GNG11, GNG12, GNG13, GNG2, GNG3, GNG4,
GNG5, GNG7, GNG8, GNGT1, GNGT2, GNL2, GNRHR, GPR101, GPR108, GPR119, GPR12, GPR132, GPR135, GPR139, GPR142, GPR148, GPR15, GPR150, GPR151, GPR161, GPR173, GPR176, GPR183, GPR19, GPR21,
GPR22, GPR25, GPR26, GPR27, GPR3, GPR31, GPR33, GPR37, GPR37L1, GPR39, GPR45, GPR50, GPR52, GPR6, GPR61, GPR62, GPR63, GPR65, GPR78, GPR83, GPR84, GPR85, GPR87, GPR88, GPRIN1,
GPS1, GPSM1, GRK2, GRK3, GRK5, GRPR, GSK3A, GSK3B, GSTM3, GUCA1A, GUCA1B, GUCA1C, GULP1, HASPIN, HCAR1, HCAR2, HCAR3, HCK, HCN3, HCRTR1, HCRTR2, HDAC5, HGFAC, HIGD2A, HPCA,
HPCAL1, HPCAL4, HRAS, HRH2, HRH3, HRH4, HSD17B7, HSP90AA1, HSP90AB1, HTR1A, HTR1B, HTR1D, HTR1E, HTR1F, HTR2A, HTR2B, HTR2C, HTR4, HTR5A, HTR6, HTR7, IGF1R, IHH, IKBKB, IKBKE,
IL4I1, INS, INSR, IRAK1, IRS1, ITCH, ITPKB, ITPKC, JUN, KCND2, KCNIP1, KCNIP2, KCNIP3, KCNIP4, KCNJ3, KCTD20, KDM1A, KDM1B, KIF3A, KISS1R, KRT33A, KRT73, KRTAP4-7, KRTAP5-4, KSR1,
LEMD3, LETM1, LIN7C, LNPEP, LNX1, LPAR1, LPAR2, LPAR3, LRP5, LRP5L, LRP6, LRRC57, LRRK1, LRRK2, LSP1, LTB4R, LTB4R2, LTK, LZTS3, MAOA, MAOB, MAP2K2, MAP3K11, MAPK10, MAPK1IP1L,
MAPK3, MAPK8IP3, MAPKAP1, MARCHF2, MAS1, MAT2B, MC1R, MC2R, MC3R, MC4R, MC5R, MCHR1, MCHR2, MCM5, MDM2, MDN1, MEPCE, MGAT4C, MGRN1, MKNK1, MKNK2, MLNR, MRGPRX2, MTNR1A, MTNR1B,
MTPN, MUC7, MXD3, MYL1, MYL10, MYL11, MYL12A, MYL12B, MYL2, MYL3, MYL4, MYL5, MYL6, MYL6B, MYL7, MYL9, NBEAL2, NCALD, NCK2, NCS1, NEDD4, NEK4, NFKBIA, NHERF1, NHERF2,
NKX2-8, NMBR, NMUR1, NMUR2, NOLC1, NOP16, NPBWR1, NPBWR2, NPFFR1, NPFFR2, NPSR1, NPY1R, NPY2R, NPY4R, NPY5R, NR4A1, NSD1, NTSR1, NTSR2, OCM, OCM2, OPN1LW, OPN1SW, OPN3, OPN4,
OPN5, OPRD1, OPRK1, OPRL1, OPRM1, OR1L8, OR5K3, OR5K4, OXER1, OXT, OXTR, P2RY6, P4HB, PBK, PCYOX1L, PDC, PDE10A, PDE4A, PDE4B, PDE4C, PDE4D, PDE6A, PDE6B, PDE8A, PDE8B,
PDGFRB, PFDN1, PGAM1, PGAM2, PGAM4, PIK3CG, PLD1, PLD2, PLEK, PLK2, PPFIA1, PPP1R1B, PPP1R9A, PPP1R9B, PPP2CA, PPP2R2C, PPP3R1, PPP3R2, PRC1, PRKACA, PRKACB, PRKACG, PRKDC, PRKX, PRLHR,
PROKR1, PROKR2, PTGDR, PTGER1, PTGER2, PTGER3, PTGER4, PTGFR, PTGIR, PTH, PTPRCAP, PVALB, PXN, R3HDM4, RAB40B, RAB4A, RAB5A, RAB8A, RAPGEF3, RAPGEF4, RASD1, RASGRP2, RBM26, RBM27, RCVRN,
RGR, RGS1, RGS11, RGS12, RGS14, RGS19, RGS2, RGS20, RGS3, RGS4, RGS5, RGS6, RGS7, RGS7BP, RGS9, RHBDL3, RHO, RHOA, RIC3, RIPK4, RMND5B, RNASEL, RNF111, RNF145, ROCK1,
RPS4X, RRH, RTP1, RTP2, RXFP3, RXFP4, RXRA, RXRB, RXRG, SAG, SBF1, SCGN, SCNN1B, SCNN1G, SCT, SCTR, SGPP2, SH3BP1, SHH, SIMC1, SINHCAF, SLC25A35, SLC35A4, SLC44A2, SLC52A2,
SLC6A3, SMG1, SMO, SNCA, SNCB, SNCG, SNX27, SPATA21, SPIC, SPMIP4, SRC, SRGAP3, SSTR1, SSTR2, SSTR3, SSTR4, SSTR5, STARD5, STRN3, STX18, STXBP1, STXBP2, SUCLG2, SUPV3L1, SYAP1,
TAAR1, TAAR2, TAAR5, TAAR6, TAAR8, TAAR9, TBK1, TBXA2R, TESC, TESK1, TGFBR2, TGFBR3, TH, THG1L, TLR4, TMTC1, TNNC1, TNNC2, TRHR, TRIM13, TULP1, TXNDC8, TYK2, UBLCP1, UNC50,
USP20, USP32, USP33, UTS2R, VAMP8, VPS13D, VPS16, VSNL1, WDR1, WDR55, WNT5A, XCR1, ZBBX, ZNF354B, ZRANB1

Kinase: GRK6 (G protein-coupled receptor kinase 6)
